Organism: Homo sapiens
Source: miEAA, NPInter mature

microRNAs (1):
- hsa-miR-211-3p

microRNA set: SETP9
